Small Adenohypophysis MP:0008321
Mus musculus, Enrichr library MGI Mammalian Phenotype Level 4 2024

Set type: genes associated with a phenotype
Resource: http://www.informatics.jax.org/

Genes (12):
B4galt1, Gsx1, Hesx1, Hmx2, Hmx3, Lhx4, Prl3d1, Prop1, Scg5, Serp1, Six1, Sox2
